Organism: Homo sapiens
Source: Enrichr library CORUM
Set type: subunits of a protein complex or assembly
Resource: http://mips.helmholtz-muenchen.de/genre/proj/corum/

Genes (12):
ACTB, ACTN4, HSP90AB1, HSPA1B, HSPA8, ITGB2, LAMA3, MPP3, P2RX7, PI4KA, PTPRB, SVIL

Gene list: P2X7 receptor signalling complex (human)
